developmental growth involved in morphogenesis
Drosophila melanogaster, Gene Ontology annotations

The increase in size or mass of an anatomical structure that contributes to the structure attaining its shape.

Identifier: GO:0060560
Synonyms: differential growth
Parent terms: is a developmental growth; part of anatomical structure morphogenesis
Child terms with annotated genes: axis elongation (5); unidimensional cell growth (21); dorsal trunk growth, open tracheal system (8); elongation of arista core (2); imaginal disc-derived wing expansion (8); collateral sprouting (3); sprouting of injured axon (4); neuron projection extension (34)
Aspect: biological process
Evidence codes: IEA electronic annotation

Genes annotated directly: involved in, IEA (5):
wg, Wnt10, Wnt2, Wnt5, Wnt6

Further genes annotated to more specific terms (76):
18w, Abi, Abl, al, alphaSnap, alphaTub85E, Ank2, apn, arm, arr, Atg1, baz, bsk, C15, CadN, CadN2, Cdc42, CG13531, CG15019, DAAM, Dad, DCTN1-p150, disco-r, dnc, Dok,
Dscam1, dsh, FER, Frl, fz, fz2, hep, Hr51, kay, LanA, Lar, Liprin-alpha, mle, Mmp1, Mtl, mys, Nrg, pan, path, Pka-C1, Ptpmeg, pygo, Rab11, Rab5, Rac1,
Rac2, Rho1, RhoGAP100F, RhoGEF2, rut, scaf, SCAR, scb, Sh, Shark, shg, slpr, Spn88Ea, spri, sqh, Strip, Timp, tkv, Toll-6, Tollo, ttk, vari, verm, vg, wnd,
Zyx
